GO term: regulation of microtubule-based movement
Species: Gallus gallus
Database: Gene Ontology annotations
Description: Any process that modulates the rate, frequency, or extent of microtubule-based movement, the movement of organelles, other microtubules and other particles along microtubules, mediated by motor proteins.
Identifier: GO:0060632
Parent terms: is a regulation of microtubule-based process
Regulates: regulates microtubule-based movement
Child terms with annotated genes: regulation of cilium movement (14); regulation of organelle transport along microtubule (3); regulation of intraciliary retrograde transport (3); regulation of retrograde axon cargo transport (1)
Aspect: biological process
Evidence codes: IBA biological aspect of ancestor; IEA electronic annotation

Genes annotated directly (6):
- FNTB (farnesyltransferase, CAAX box, beta): involved in, IEA
- APC (APC, WNT signaling pathway regulator): involved in, IEA
- MAP4 (microtubule associated protein 4): involved in, IBA
- FNTA (farnesyltransferase, CAAX box, alpha): involved in, IEA
- MAP2 (microtubule associated protein 2): involved in, IBA
- MAPT (microtubule associated protein tau): involved in, IBA

Further genes annotated to more specific terms (21):
- CCDC40 (coiled-coil domain containing 40)
- GRK2 (G protein-coupled receptor kinase 2)
- TPPP2 (tubulin polymerization promoting protein family member 2)
- CFAP206 (cilia and flagella associated protein 206)
- STK11 (serine/threonine kinase 11)
- CFAP20 (cilia and flagella associated protein 20)
- BBS4 (Bardet-Biedl syndrome 4)
- BORCS5 (BLOC-1 related complex subunit 5)
- CFAP69 (cilia and flagella associated protein 69)
- TCTEX1D2 (Tctex1 domain containing 2)
- LAMP1 (lysosomal associated membrane protein 1)
- KIF9 (kinesin family member 9)
- C21orf59 (C21orf59 homolog)
- TTC21B (tetratricopeptide repeat domain 21B)
- PRDM14 (PR/SET domain 14)
- DRC1 (dynein regulatory complex subunit 1)
- RUFY4 (RUN and FYVE domain containing 4)
- DNAAF1 (dynein axonemal assembly factor 1)
- CCDC65 (coiled-coil domain containing 65)
- CFAP43 (cilia and flagella associated protein 43)
- MKKS (MKKS centrosomal shuttling protein)
